Relations of Homo sapiens COX6B2 in curated interaction databases, through Pathway Commons

COX6B2 interacts with FRMD6 (IntAct/BioGRID) [PMID 25416956]; PROP1 (IntAct/BioGRID) [PMID 32296183]; TNS2 (IntAct/BioGRID) [PMID 25814554].